Organism: Drosophila melanogaster
Source: FlyEnrichr library GO Biological Process GeneRIF Predicted zscore
Set type: genes predicted for the term from their co-expression with genes already linked to it

Genes (58):
Gos28 Gas41 FRG1 dUTPase DCTN2-p50 CycC HDAC3 Sce gammaTub23C Drice Nf-YB r2d2 loj kri Nedd8 mth Psn sinu cni exd Eogt RNaseX25 strat Syb SkpA
rumi GstO2 Sgt1 Su(var)205 aph-1 Snr1 PQBP1 Spc25 Torsin Wdr82 Catsup CSN1b Atg5 CSN3 Dredd Nxt1 Wwox boca pch2 HP1c mTTF e(y)2 Arl1 YL-1 Sf3b5
Bub3 CSN8 Ufm1 Psf2 DENR Taf10 ix MRG15

Gene set: cytokine secretion (GO:0050663)
